# FOXP1 (forkhead box P1)

Organism: Homo sapiens
Source: ChEA3 tissue library, cervix
Content: genes co-expressed with the factor in samples of this tissue

Co-expressed genes (300):
EBF1, RAD54L2, CDY7P, RP11-131M6.3, RP11-733D4.2, SPINT5P, OR5D18, CTD-2544L4.1, UBE2Q2P4Y, UBE2Q2P5Y, RP11-352B15.5, DNMT3A, CTD-2014N11.1, RP4-581F12.1, RNF168, NANOG, EYA1, RP11-1324A7.2, DEFB132, CABYR, RP11-408A13.2, BTBD9, AC010975.2, AP000351.4, OR9I3P,
RP11-329A14.2, HS3ST3B1, OR52J1P, GPALPP1, RP11-38O23.4, HOOK3, SCRG1, GXYLT2, VRK3, TRMT9B, RSKR, RNF150, RPS6KA6, ZNF414, RP11-217O12.1, PTGIR, CYCSP48, HEPACAM, ZNF660, CRPPA, HIF3A, RP11-744H18.1, ZNF688, SLC29A4, VPS26C,
RP1-152L7.9, SNX27, MORN3, PRRT2, TRIM38, CSF2RA, NOL9, CTC-479C5.12, ECM1P1, PRR15L, LY9, CELF4, RP11-1042B17.4, RFKP1, FBXO48, DPPA4, SHOX, SCYL3, KCNJ3, RP11-11N6.1, PCDH9, RP11-248E9.4, NEK5, KIN, PEAK3,
RP11-354K4.1, RRN3P3, FRMPD1, CRB1, CD47, DAW1, RIPOR2, CCR4, AC002310.17, RBFOX3, ARK2C, NPAS3, SNAPC3, AICDA, RP11-449H3.3, CTD-2245F17.3, RP11-410C4.2, ATXN7, RHD, RAB27A, ARHGEF26, ARID3A, ZNF280B, ZNF483, DACT3,
RP11-1281K21.9, CTSW, PARD6B, SDC3, TNRC6C, AC127070.1, REL, FCF1P4, CYB5A, ALDH2, NT5DC3, PLEKHA3, RDH5, KLLN, PODNL1, MOBP, COMP, DISP2, EPC1, RP11-19P22.10, ZNF333, RP11-451G4.2, MTCO3P2, SSH1, SLC3A1,
LANCL3, ZNF844, ZNF570, SYT14, ZNF506, RP4-569D19.5, ANKS4B, GPR83, TPH1, SCLY, ZNF527, YWHAQP5, RASL10B, MARVELD3, RSRC1, PCDHGA10, DRC8, RBPJ, AP1M1, ARIH1, C16orf54, STAG2, ETV3, MARVELD2, CNKSR2,
EFNA5, CD226, OLIG3, GPLD1, SPACA7, MYCBPAP, CYP20A1, SPATA17, NOS1, OR6W1P, ARHGAP44, C3orf70, RP11-154D6.2, OR7E155P, TLCD2, GRM3, AC000367.1, EFCAB11, CCDC170, TRAJ30, ICAM2, GABBR2, RANP9, ZBTB3, ATP8A2,
RP11-15G8.1, KCNMB1, IL12RB1, CACNA2D4, PLCE1, ATP6V0CP2, PCYT1B, AC010287.1, BEND2, RP5-994D16.11, PPARA, RP11-503N18.5, MMACHC, NOX4, STRIP2, CCDC198, GPR85, TOX4, PLA2G2D, NEUROD1, DNAJC24, PCDHGB6, RSPH10B2, SLC15A1, IZUMO2,
TSPOAP1, RP11-93O17.2, GDNF, NAAA, OR51E2, CD160, KSR2, VWA5B1, TNFRSF9, IL5RA, MCF2L2, GSDMA, FGD5P1, RPSAP48, CDC20B, TRAPPC2B, RP11-12A20.11, PDE6B, CTC-543D15.1, AC007312.3, BTBD7P1, CEBPZOS, DPP6, SPTLC3, TMBIM4,
RPS14P4, TET2, PDGFA, RP11-548K12.12, SLC36A3, TEDDM1, ZNF268, PDE11A, CTD-3116E22.6, USP27X, ZBTB8A, TRPM8, MRPS17P1, CACNA1A, MORF4L1P7, RBM23, RPGRIP1, RP11-44M6.3, ZNF514, RP11-356O22.4, RBM20, ITPRIPL1, MTCO2P1, ZC2HC1C, LIN52,
AP005901.1, CACNA1D, ZSWIM1, UBTFL9, HLA-DQA1, ZNF284, FBXW4P1, CAMK2B, KLHDC1, ANKRD45, RP11-9M16.3, PCDHB11, RAB12, RP11-339B9.1, ICA1L, MYO9A, RP11-484L7.1, BX072566.1, RPL21P135, FKBP9P1, SRSF4, CTC-830E23.1, MS4A10, MAML2, CD33,
FGF8, AC016909.2, B3GAT2, TRDMT1, NIFKP4, TMEM72, SGPL1, B3GALT5, UNGP1, KCNT1, RP11-114M1.3, ZNF850, NOVA1, RP11-391J13.1, CADM1, FAM124A, RP11-57B24.2, RP3-348I23.3, RHOXF2B, CALCOCO2, MTATP6P24, AC013286.1, SAMD3, LIN28AP1, TBCAP2
